semi-lunar valve development
Canis lupus familiaris, Gene Ontology annotations

The process whose specific outcome is the progression of a semi-lunar valve over time, from its formation to the mature structure.

Identifier: GO:1905314
Synonyms: semilunar valve development; semilunar valves development
Parent terms: is a heart valve development
Child terms with annotated genes: aortic valve development (20); pulmonary valve development (15)
Aspect: biological process
Evidence codes: IEA electronic annotation

Genes annotated directly (1):
- BMPR2 (bone morphogenetic protein receptor type 2): involved in, IEA

Further genes annotated to more specific terms (25):
SMAD6 GATA4 NOTCH2 JAG1 TGFB1 GATA3 DLL4 GJA5 TGFB2 HEY2 GATA5 TBX20 TWIST1 ADAMTS19 ADAMTS5 NOTCH1 ELN SLIT3 BMP4 HEYL TGFBR2 TIE1 STRA6 EMILIN1 TNFRSF1B
